V1A vasopressin receptor binding
Rattus norvegicus, Gene Ontology annotations

Binding to a V1A vasopressin receptor.

Identifier: GO:0031894
Parent terms: is a vasopressin receptor binding
Aspect: molecular function
Evidence codes: IBA biological aspect of ancestor; IDA direct assay; IEA electronic annotation; IMP mutant phenotype; ISO sequence orthology

Genes annotated directly (2):
- Avp (arginine vasopressin): enables, IMP PMID:12942143; IDA PMID:19560475; IBA; IEA; 1 more
- Avpr1a (arginine vasopressin receptor 1A): enables, IDA PMID:1560825
